microRNA set: Retina
Species: Homo sapiens
Database: miEAA, miRWalk Organs mature

microRNAs (7):
hsa-miR-182-5p hsa-miR-29b-3p hsa-miR-96-5p hsa-miR-124-3p hsa-miR-21-5p hsa-miR-29a-3p hsa-miR-204-5p
